Organism: Homo sapiens
Source: DisGeNET, all sources
Class: Neoplastic Process

Score below 0.1, mostly text-mined (108):
KRAS BRAF CD44 EGFR AKT1 CEACAM5 CTNNB1 ERCC1 ESR2 MTHFR VEGFA CD274 ALB ALCAM CD28 CEACAM3 CEACAM7 CCR5 CREBBP CRIP1 CUX1 E2F1 ERBB2 ESR1 EZH2
FBLN1 FLT3 NR3C1 HIF1A HMGA1 HSP90AA1 IFNG IGF1 IGFBP7 IL6 IL13 IL13RA2 TNFRSF9 KIF22 LEP LEPR MT-CO2 MYCN NME1 NOTCH1 NPM1 NRDC OPRM1 SERPINE1 PCNA
PGK1 PIK3CA PIK3CB PIK3CD PIK3CG PRB1 KLK6 PSG2 SELE SLC1A5 SLC5A5 SMPD1 TGFB2 TGFBI TP53 TYMS UGT1A VEGFC VIM H4C9 H4C1 H4C4 H4C6 H4C12 H4C11
H4C3 H4C8 H4C2 H4C5 H4C13 H4C14 DGKZ TNFSF10 NRP1 PROM1 LONP1 GMFG SART3 TUBB4B NDRG1 TPX2 SIRT3 TMED3 OBP2A MUC13 TCIM PMEPA1 NLN TRAPPC9 IL33
OPN4 H4C16 DDX53 MIR126 MIR139 MIR21 MIR320A H4C15

Disease: Malignant neoplasm of colon stage IV
UMLS: C0278484
